SKIL (SKI like proto-oncogene)
Homo sapiens, ChEA3 tissue library, breast

Content: genes co-expressed with the factor in samples of this tissue

Co-expressed genes (300):
UBE2W, RP11-694O4.1, LMOD3, WIPF3, RNF168, TTC28, ME2, FOXP1, ASB15, NEGR1, NR6A1, MLLT3, RP11-356M20.2, PLCE1, PCDHGA10, PPARA, VTI1BP1, AC243587.1, HMGN2P5, ACVR2A, NTNG1, FGF12, GPM6A, GTF2IP13, SLC2A4,
WIPF2, EML6, TPH1, CCNI2, C5orf63, BRWD1, PTEN, ANK3, CADPS, RP4-569D19.5, GPR62, AC013470.8, HSPA4, RP11-315D16.2, ZNF26, GOLM2, HOXC9, RP11-154D6.2, RP11-255B23.1, FAM184B, RP11-641D5.1, RP11-953B20.2, TREH, SRSF6, RP3-399J4.2,
RP11-734E19.1, PHKG1, CD47, MIDEAS, FGF8, SYCE1L, RP11-229P13.2, BRICD5, SCYL3, LYRM1, BICC1, FAM107A, PET117, CTC-534B23.1, CRB1, AVL9, P2RY11, RAB41, RP11-64B16.2, SHOX, UFL1, PARD6B, FRG1DP, RPL23AP65, ATG12,
CCR10, TNRC6B, MACC1, RP11-345J4.5, MGA, ZC3H8, HMGN5, BLOC1S1, HNRNPA1P54, TPP2, ZBED6, RP11-24B13.2, ZC3H18, GS1-257G1.1, SPATA4, TMTC3, HMGN2P20, ATAD2B, AC004386.4, ARHGAP19-SLIT1, TFDP2, MAVS, Z97634.3, DMXL2, PDS5B,
ZBTB37, RP11-529J17.3, RP11-58A17.2, SLC60A2P1, MED13, KLHL34, DDX6, BORCS7, SCAF11, ANKS1B, ASLP1, ZMYM2, GDPGP1, RP11-72K17.2, MAP3K2, RP11-155G14.1, SPOPL, FOXH1, SPICE1, RPL12P36, GDAP2, PARN, ERCC6L2, CHD6, DENND4C,
KLHL28, SUDS3P1, ZNF12, SLC24A2, TOGARAM1, CPEB1, ZC3H11A, SETX, STRN3, ELP2, DICER1, ZDHHC21, BIRC6, SP3, TULP4, PPM1K, CDH6, LPAR4, KDM5B, TEN1-CDK3, RO60, DNASE1, ZNF217, HAPSTR1, MMP24,
ZNG1C, CASP6, RPL23AP38, ALMS1, BTBD7P1, RNASEK-C17orf49, TMED8, GAPVD1, GTF2H5, CEP350, ZNF518A, TIMM13, DAAM1, SINHCAFP3, ZMYND11, PIAS2, CREB1, ZNF254, RBAK, ZFP62, EYA1, JMJD8, ZNF148, NRIP1, MCM9,
EPB41L5, CHURC1, ZNF33A, PHACTR2, SACK1B, HMGN2P36, TLK2, ZNF160, USP8, BAGE2, ARHGAP12, SCAF8, RP11-179A10.2, RPL31P11, RNF24, WDR55, ARID2, PET100, CCSER1, TMEM144, THAP5, PHC3, GARIN2, DGCR6, RBM12B,
CTD-2192J16.22, FAM171B, LRBA, DMXL1, RP11-324H7.1, PGGT1B, PLD5, TMEM223, MRM2, ZNF252P, BBS4, DPY19L4, STAM2, PPP2R2D, ZNF84, CCNT2, SYNJ2BP, PLCG2, ZNF564, RPS7P8, BTBD7, CFAP206, NMD3, CCDC74BP1, RPL23AP31,
FUZ, ZBTB1, INPP4B, B3GAT2, ZNF138, VHL, XIAP, PATJ, STX17, PIGM, WWOX, DCP2, CISD3, SMIM14, KRCC1, SENP5, STAG1, ZNF268, TYW2, MTREX, FKBP14, HELZ, RP11-628J14.1, RSBN1L, RP4-775C13.1,
NAPEPLD, ZNF91, RP11-488C13.1, ZNF33B, APPBP2, RSPH9, RANBP17, ZNF451, FAM106DP, SENP7, TRPM7, RP11-480O10.2, C14orf39, STXBP3, ZNF572, HECTD1, UQCC3, CDIN1, ACAP2, DCDC2, CNOT6L, PPM1A, OCLN, ZNF680, STYX,
RP11-382A20.3, PLCB1, MDM4, RALGAPA1, XRN1, ZNG1A, INTS2, PPP6R3, GAN, SENP6, VMP1, DHX40, USP34, GOLGA2P10, NOTCH2NLA, TSNAX, PEX13, ZNF3, SLC4A1APP1, HMGN1P38, PPP4R2, RBM22P2, FAM32A, TOP2B, EXPH5
